Organism: Homo sapiens
Source: TransmiR v3, ChIP-seq

Level 1: binding at a predicted promoter (24):
hsa-mir-4520-2, hsa-mir-4633, hsa-mir-4440, hsa-mir-933, hsa-mir-5696, hsa-mir-1302-3, hsa-mir-4757, hsa-mir-6131, hsa-mir-4660, hsa-mir-4793, hsa-mir-4485, hsa-mir-626, hsa-mir-3913-1, hsa-mir-7-3, hsa-mir-12136, hsa-mir-1302-10, hsa-mir-6859-2, hsa-mir-2467, hsa-mir-340, hsa-mir-4477a, hsa-mir-3913-2, hsa-mir-4441, hsa-mir-3921, hsa-mir-5687

Level 2: binding at a promoter supported by high-throughput data (36):
- hsa-mir-6862-1
- hsa-mir-548l
- hsa-mir-6866
- hsa-mir-6512
- hsa-mir-1292
- hsa-mir-3136
- hsa-mir-3662
- hsa-mir-3651
- hsa-mir-1539
- hsa-mir-6859-3
- hsa-mir-5089
- hsa-mir-3614
- hsa-mir-6781
- hsa-mir-877
- hsa-mir-5001
- hsa-mir-4782
- hsa-mir-4263
- hsa-mir-762
- hsa-mir-1322
- hsa-mir-6812
- hsa-mir-5094
- hsa-mir-3150a
- hsa-mir-4503
- hsa-mir-4434
- hsa-mir-586
- hsa-mir-2909
- hsa-mir-3146
- hsa-mir-4707
- hsa-mir-664a
- hsa-mir-578
- hsa-mir-5009
- hsa-mir-2277
- hsa-mir-5000
- hsa-mir-4438
- hsa-mir-4774
- hsa-mir-636

Transcription factor: ZNF598 (zinc finger protein 598, E3 ubiquitin ligase)
